# Viral_Chetaille09_666genes

Organism: Homo sapiens
Source: GeneSigDB
Tissue: Viral
Study organism: Human
Platform: affy_U133A_2
Source paper: PMID 19096012, TableS51

Table S5. Genes differentially expressed between the 5H/TCRBCL samples and the 63 cHL samples (XLS  146 KB) * Probe sets are ordered according to decreasing DS (Discriminating Score).

Genes (606):
RP13-178D16.2, MRPS31, NPLOC4, INPP5A, CSE1L, PTPN18, AMOTL2, ARB2A, STAT1, YES1, PLPP1, MACF1, NET1, YIF1A, VAC14, AASDHPPT, BEND5, P4HB, KIF21B, ALAD, SIRT1, SUMF2, FLNB, ERGIC2, PLAT,
MORF4L1, S100B, EXT2, EPS8, PKIA, WDR74, IVNS1ABP, SUCLA2, CAVIN3, GAA, KBTBD4, PPP3CB, CLEC3B, HPS1, UAP1, CCR5, CDK5RAP3, MRPL9, ELOC, RNGTT, TBC1D2B, EXD2, MAP4, ITGAL, NSL1,
RIPOR1, CA11, DPP4, UBTF, TGFB1I1, BSDC1, RHOB, RAN, RLIG1, GINS1, PDE4DIP, ZBTB40, REST, MTX2, AGAP5, MAX, TUBA1A, SH3BP4, DBR1, VAMP2, PLXND1, GANAB, GRN, TRAPPC14, PPP2R5D,
ADGRL4, SQSTM1, NOTCH2, USP4, CD55, DPAGT1, TMEM184C, EPOR, PCSK7, KRT10, SCYL3, DNAJC7, EFEMP1, SMAD2, SLC12A9, GABARAPL1, CH25H, NPEPL1, THOC1, TUBB2A, GGCX, ENSA, PDCD1, MED15, SEPHS1,
TUSC3, MFN2, CUL7, CDC27, STAM, PIGK, ZNF384, SLC15A3, NBPF15, MAGEH1, ARAP1, SRSF5, RRN3, TFPI, H2BC12, EDNRB, TBC1D9B, MRPS18B, PCMT1, FCF1, HSDL2, SMPD4, UBE2E3, CRTC1, JAM2,
LILRA6, PSEN1, LRPPRC, UNC93B2, SLC3A2, TM9SF4, ACLY, FUBP3, KCTD7, MTUS1, CBX5, ATP6V0A1, TBK1, MTFR1, ICAM1, RCN2, NDN, PXN, RAI2, ZDHHC18, NDUFA5, CREM, WWOX, FBXO42, DYNC1H1,
SEMA3F, SOX4, MARCHF7, HNRNPA0, MATN2, OGFR, RB1CC1, PAPOLA, DHX40, EIF5, TGFBR3, EWSR1, DDAH1, PLEKHA1, TPP1, SLC25A12, CISD1, RAF1, CHST11, ERCC1, PPM1D, TES, ITGAV, BTN2A1, AC012379.1,
TSC1, ZNF589, MAPRE2, DOCK2, WIPF2, CDC23, PROCR, HSD17B14, ARHGAP25, CANX, POT1, MEIS2, STK38L, HADH, RECQL5, PML, TRIM26, GUCY1B1, CSNK2A1, TPST1, PRKCH, NBR1, GSPT2, AVEN, NXT2,
RBM25, MKKS, TYW2, WWTR1, CCNL1, SNRPA1, COX11, PWP1, RYBP, PHYH, SLC30A5, UBE2G1, CEP57, EIF3M, RP11-138H14.1, OGFOD3, DGLUCY, ZNF410, TUT7, SHQ1, PNPLA2, BMP2K, TRIM24, PTEN, CTSD,
MZT2B, IPO5, PRKCSH, LIN7C, PTBP1, ACYP2, PIP5K1C, C1QBP, ZMIZ2, RPAP1, GFOD1, BMS1, PRRC2A, RANBP3, ZNF552, PROS1, ZC2HC1A, CANT1, HAUS2, NCKAP1L, ITGB2, AC069281.1, GLUL, AGGF1, SMG5,
ZNF574, GGH, LHFPL6, PGRMC2, RPAP3, SGPL1, IFNG, PDPN, UBE2B, ZBTB35, KCNE4, ABCC10, PLSCR4, AHNAK, TIMCC, ATP5PF, TSR1, GCC2, PAIP1, TSPAN13, TNPO2, AC024270.1, NFYC, RSL1D1, SEH1L,
HOXC6, UBE2K, CSRP2, SEC23B, SMNDC1, PLA2G6, FARS2, ASB6, AKAP7, BRD3OS, INTS13, PLK2, TM4SF1, GNG11, HIKESHI, GPM6B, UTRN, ILF3, CSTF2T, SEC24D, VPS13C, CCND2, GGA2, WNT5B, RCC1L,
CLN5, TFB2M, AIMP1, AKR7A2, PDE4C, SHCBP1, UQCC1, DIXDC1, MED20, SPG11, ITGB7, SUSD6, PIAS1, METTL9, ADCY3, CRNKL1, RASSF4, MIS12, KDM2A, PLCB2, TRANK1, IDS, UQCRB, THBD, ECM2,
ARL1, TAOK1, ZNF532, ARHGEF2, RBMX2, APBA2, TMEM47, PDCL, PLEKHA5, G3BP1, PPP1CB, GATM, ESS2, MED27, MIA3, GRAMD1B, ABCC4, GGA1, KIF13B, LMNA, TSPAN14, FANCF, TRIO, VDAC1, PPP6R1,
ITPR2, ATP1A1, UBA5, DDX19A, DMAC2L, MCFD2, VPS13D, KIN, SRP72, CAV2, MYO9B, PLAGL1, POGLUT2, HLA-F, SLC39A6, IFT57, BTF3, HNRNPU, TRAM1, EMC8, NUP188, SEPTIN10, EBNA1BP2, MTMR6, TFAM,
RABGEF1, SLC27A3, SSBP2, NCOA6, KLF10, ADI1, APOLD1, PAK1IP1, ASB13, GTF2H5, MUC1, SLC16A3, ARMCX1, RBPMS, GDI1, LANCL2, ZCCHC10, SETX, EHBP1, RHOT1, SEMA4D, HP1BP3, C1D, ABCD3, GET1,
RNF41, MCAT, CFLAR, KLRG1, HSPA13, CDKN2C, KDM3B, DNAJB4, SIK3, CAMLG, POLR2M, AC010859.1, HEPH, MARK3, ZDHHC7, SPTLC2, CLASRP, LAMP1, ANKRD46, MYL9, CASP6, MAPK8IP3, NME7, ACTL6A, POLR1G,
MADD, MMP14, AZI2, TTC4, MMP25, SLC25A28, STX4, SUPT20H, FAM168B, GNG12, VPS11, ARHGEF1, PAPSS2, DNAJC11, KCNAB2, HSPB8, BRD9, DEGS1, GIGYF2, UCHL3, EIF2D, ARL5A, SORBS3, PARG, DUSP2,
OGA, CAMSAP2, TAF15, ARF6, C6orf47, ATMIN, SEMA4A, RBCK1, ZNF189, NUDT4, WDR47, PEX3, NDUFAF4, TNFAIP2, CYTH4, BICC1, CLN3, NCKAP1, IFFO1, CTBS, LPAR1, MRPL19, WARS1, APPL1, POLR2I,
TOR1AIP2, BAZ2A, SGCE, ISCA1, RXYLT1, FLT3LG, ZFAND5, DIAPH1, EI24, ST13, RHOT2, CYTH1, ATP2B1, MX2, PPP1R2, HDAC7, MAN2B2, ZBTB7A, GTF2E1, PBX1, SAMM50, CORO7, TMED7, ATP6V1B2, RECQL,
OGT, MINK1, USP7, UBA2, RTF1, GLT8D1, SAFB, TRAPPC2, SLC36A1, HCFC1, MAPKAPK2, TCEAL4, SIRPA, ARMCX6, INPP4A, LMF2, TRIM5, APP, CETN3, SEC31B, BECN1, SIGMAR1, TNFRSF8, TBL2, LRRC40,
TRIM38, SOCS5, PTPA, CSGALNACT1, APBB3, MMD, POLG, ANAPC10, HIBCH, DDOST, IQSEC1, FUS, GSAP, MYO1B, SPTBN1, APOL3, SOCS2, AKR1C3, ASXL2, SREBF2, GM2A, GCSH, BRD2, DCUN1D4, TSLIG2,
CCT2, NADK, LAPTM4B, NOP2, CLCN7, SLC39A4, GATD3, LDLRAD4, LUC7L, MBD1, GZMK, MSH6, TRIB1, TMF1, PPIL2, INPPL1, PRKCI, GPR107, TFCP2, ELK3, IP6K1, HMGXB3, ZRSR2, TMEM123, SVIL,
KRAS, ZNF692, UPK3BL1, CDK11A, CCDC93, MOCS2, SUCLG2, SNX27, FLII, RNASE4, CUL4A, OLFML1, RP2, OTUD4, NTAQ1, SPHAR, ELP4, GNB1, ITGB5, GTF3C1, STK10, TNFRSF21, APOL2, CAPN10, PRKD3,
MAP3K7, FLNA, CHI3L1, ZNF592, ACAP1, JRK
